Regulator: mmu-miR-135a-5p
Species: Mus musculus
Database: RegNetwork

Targets (740):
Jade1, Il12a, Tec, Papola, Fli1, Lonrf1, Camk2g, Ppp6r3, Ndrg4, Tspan31, Krt33a, Kmt5c, Mogs, Hnrnpa2b1, Robo1, Aff1, Pggt1b, Tbx4, Arel1, Dcaf10, Mical2, Pnma2, Lrrc72, G6pc3, Dcst1,
Cplx1, Prr16, Pou2f3, Ipo8, Cadm4, Man1a, Cttnbp2, Lmtk2, N4bp2l1, Ceacam1, Ghsr, Clcn5, Chchd3, Ankrd52, Znrf1, Pakap, Rnf26, Dyrk1b, Speer4d, Nherf2, Nudt4, Adgra3, Il33, Man2a1, Arhgef7,
Cytip, Zfp133-ps, Cwf19l1, Dlg2, Sertad2, Pik3c2a, Nr2e1, Inpp4b, Sap18, Dennd5b, Blm, Ssr1, Ywhae, Cdk16, Ncoa2, Scn2a, Gabrb2, Vldlr, Lrp11, BC018507, Mon1a, Zfyve27, Lage3, Col18a1, Mier2,
Cul7, Gcg, Ywhag, Rorb, Ddah2, Zyg11b, Pde7b, Nptx1, Rrm2b, Angptl2, Gramd4, Cblb, Rnf185, Slc25a5, Pth1r, Esrra, Josd1, Gopc, Slf2, Pfkfb4, Trim66, Arhgef15, Impa1, Kcns3, Mtus1,
Hnrnpa3, Arfgef2, Ptprd, Tsen54, Zfp362, Uba2, Ppp1r12c, Pim2, Chmp4b, Hapln1, Syne1, Slc7a11, Slc6a5, Tsc22d2, Steep1, Magel2, Rsbn1l, Clic4, Nefm, Fbxo28, Mob1b, Palmd, Gsk3b, Zfp58, Setbp1,
Limk2, Gpatch8, Pcyt1b, Hdac9, Igf2bp1, BC107364, Kctd1, Slc24a2, Atp8a1, Spmip4, Kcnn3, BC024659, Col4a3, Tssk2, Pik3cd, Foxn3, Mturn, Zcchc14, Rrbp1, 4931429P17Rik, Cadm3, Hmgxb3, Fut9, Scn2b, Lrrc63,
Zfp113, Pcyt1a, Nin, Prkg2, Boc, Nsg1, Pdp1, Epha5, Gabpb1, Pcnx2, Stmn4, Ubqln3, Asxl1, Flna, Ccnd2, Mbd6, Htr1a, Mfhas1, Loricrin, Mettl9, Smarcad1, Lrch1, Etv3, Peli2, Dpf1,
Pank3, Ctdsp2, Creb5, Efnb2, Ado, Evi5, Mael, Syt1, Rab9b, Gulp1, Arhgap19, Elk3, Erp44, Slc44a5, Rock2, Trappc8, Gm5420, Col8a1, Entpd4, Fam174a, 4930523C07Rik, Txnip, Dtd2, Negr1, Lmbrd2,
Ubfd1, Ing4, Gria3, Jdp2, Ppp4r3a, Tes, Zfp292, Acvr1b, Lgi1, Wac, Rbak, Selenoh, Fgd4, Nxf1, Dgkh, Api5, Adam22, Selenok, Hace1, Hif1a, Sirt1, Spink4, Ubox5, Prlr, Zkscan3,
Iqgap1, Dtwd1, Arhgap11a, Asap1, Scn10a, Desi1, Csnk2b, Ppp1r1c, Magohb, Rspo2, Rap1gds1, Cnksr3, Pik3r2, Entpd1, Slamf9, Mylk2, Usf3, Pak5, Anxa7, Ggnbp2, Stk38l, Foxj3, Copa, Net1, Cops7a,
Mtmr12, Zfp719, App, Dcp1a, Nup153, Nectin1, Rnf152, Slc6a8, Bcl11a, Kcnab3, Ankrd40, Bri3bp, Itm2b, Clvs2, Tcf7l2, Edem3, Cramp1, Ms4a6d, Fndc5, Tet3, Pitpnc1, Rtkn2, M6pr, Ybx2, Caln1,
Lect2, Sp1, Tgfbr1, Tgif2, Foxn2, Bace1, Zdhhc16, Dbc1, Clcn3, Rab39b, Ak1, Cic, Gja1, Slc8a1, Ankrd26, Psip1, Sdcbp, Zbtb44, Klhdc10, Tarbp2, Mras, Srsf10, Sp3, Usp15, Rarb,
Smarce1, Csmd1, Extl2, Tlk1, Pitpnm2, Neto2, Jak2, Fcrla, Zranb2, Elk1, Septin3, Mat2a, Ssr2, Dyrk1a, Gli2, Hcn2, B4galt5, Ube3c, Snx18, Dvl2, Iqsec2, Dip2c, Lrrn1, Ccsap, Sv2c,
Nfat5, Myog, Fancd2os, Arhgap18, Atp2b2, Adra2a, Kcnj6, Ccdc50, Phldb2, Armcx1, C80913, Pwwp2a, Grm4, Washc5, Lats2, Fam78b, Il9, Cldn12, Rps6kb1, Klhl6, Adcy1, Grik3, Rictor, Gdap1l1, Npat,
Syt2, St8sia3, Rnf144a, Casz1, Pip4k2c, Enpp3, Dgat2l6, Mapre2, Trim2, Utp25, Srsf3, Med1, Arhgap6, Klf4, Ankmy2, Ivl, Myoz2, Kdm1b, Dppa3, Septin8, Atf2, Cacna1d, Agxt2, Abce1, Gata3,
Tmem9, Atf3, Orc5, Arhgef9, Lysmd2, Aebp2, Slc30a4, Qki, Mtdh, Slamf8, Lrrfip1, Sec31a, Sh2d3c, Mppe1, Dnttip1, Snx12, Zfp619, Khdrbs3, Tnpo1, Ythdf3, Peli1, Nbea, Nfxl1, Spmip11, Efna4,
Atg14, Wdr89, Clec16a, Mphosph9, Ccdc92b, Krt35, Msrb3, 2310022B05Rik, Clasp1, Dcx, Cadps2, Wapl, Klf16, Tet1, Lmntd1, Zfp629, Nfia, Pcdh15, Cxcl12, Frmpd4, Washc4, Cntnap1, Sv2b, Eda, Spaca3,
Entpd7, Luc7l3, Mapk10, Fcho2, Ldaf1, Slc4a1ap, Mef2c, Stab2, Plcg1, Btbd10, Spata2, Lpgat1, Sec62, Slc4a8, Tab3, Trpm7, Ikzf5, Wdr45, Gsn, Atp1b1, Tmed5, Rps6ka5, Speer4a1, Gclc, Epha7,
Arcn1, Zbtb34, Vamp2, Nol3, Chst11, Sgms1, Tcf15, Rbx1, Bmper, Creg1, Wnt3, Mrps25, Igf2bp2, Dtl, Bend3, Setd5, Bcl11b, Zswim4, Mier3, Gas7, Hoxc4, Dram2, Tex21, Syt3, Setd7,
Nfatc3, Herc6, Sema3a, Zkscan1, Hapstr1, Ccng2, C2cd2, Lmcd1, Pde8b, Myef2, Slc49a4, Arl6, Apmap, Ntng1, Poli, Col5a1, Prdm16, Dtna, Nfam1, Mtmr2, Tbc1d30, Lta, Pde4a, Snta1, Map2k6,
Pdcl, Cep164, Zeb2, Adamts5, Gm5458, Rap2a, Prune2, Akr1a1, Ntrk2, Tex30, Jakmip2, Spag6, Psd3, Parn, Zfp36, Nrxn3, Ildr2, Tle1, Hic2, F730048M01Rik, Map6, Arhgef6, Pign, Ppp1cc, Caap1,
Slc35f1, Skor1, Strap, Zfp874b, Mapkbp1, Ppil1, Upk1a, Psme4, Fzd1, Zfp518a, Rybp, Plcb1, Arhgef4, Asph, Peds1, Rnf43, Trpc6, Tbk1, Vcan, Atp2b4, Zfp385a, Rnf138, Chst3, Tox4, Shisa6,
Cd40lg, Tsn, Cacna1e, Fkbp1a, Tmem168, Dync1li1, Kif18a, Tspoap1, Ccdc60, Cpd, Chek1, Arl5a, Stat6, Ermp1, Phospho1, Zbed4, Ttc39b, Plxna4, Pla2g4a, Smad5, Slc12a6, Slc39a13, Nf1, Eya1, Golga7,
Dnajb4, Phf20, Yes1, Ptk2, Adamts8, Ldb2, Ints2, Rab1b, Stambp, Glrb, Wfdc21, Sptbn1, Hnrnpa1, Zfp831, Asxl2, Ppp2r5c, Znrf3, Frmd4a, Vps37c, Tlcd5, Gpr158, Patl1, Ergic2, Stk35, Mbtd1,
Btbd2, Fermt2, Phlpp2, Slc4a4, Ski, Rapgef6, Nr3c2, Taf4, Phtf2, Glyctk, Defb50, Csnk1g1, Akt3, Zfp236, Pde7a, Sprr2h, Calcrl, Slc5a7, Coxfa4, Pard3, Trpm3, Kif3b, Mir99ahg, Pde1a, D630045J12Rik,
Kctd10, Sntb2, Defb42, Hps5, Lgr5, Heph, Sub1, Ralbp1, Myt1l, Kdm7a, Hoxa10, Lcorl, Thrb, Rhoh, Bsn, Slc16a6, Mta3, Scrt1, Elovl2, Rassf2, Cenpb, Camk1g, Bmpr1a, Adcyap1, Tbl1xr1,
Agps, Adcyap1r1, Dhodh, Ank3, Ormdl2, Ccl20, Pde1c, Sema5a, Aplf, Ubl3, Bsph1, Sp8, Usp13, Htatsf1, Crtam, Plb1, Ilrun, Bzw2, Nrp1, Hif1an, Ncoa4, Bach1, Zdhhc6, Shisa7, Mapk8,
Msx2, Elk4, Nucks1, Cplx2, Atxn1l, Kat6b, Otud7a, Abhd15, Med13, Slc6a4, Diras2, Rbfox2, 1600012H06Rik, Eif5, Ptprf, Gpr21, Zfp385b, Pde3a, Eloa, Ano2, Bahcc1, Snrk, Neurod6, Spock1, Vps13a,
Mb21d2, Rara, Btaf1, Actr3b, Zfp654, Ankrd55, Myo1c, Scn8a, Ranbp10, Usp42, Topors, Sephs2, Syncrip, Nags, Mmp16, Arid4b, Zfp322a, Adamts9, Tor1aip1, Cbx5, Ttc14, Lcp1, Elovl6, Frk, Bzw1,
Zfp704, Zfp143, Rgl1, Slco5a1, Siah1a, Grik1, Arhgef2, Ccser2, Nckipsd, Slitrk6, Dcun1d4, Hmbox1, Txlng, Rock1, Ddx3x
